# Diabetic macular edema

Organism: Homo sapiens
Source: DisGeNET, all sources
Class: Disease or Syndrome

Score 0.1 to 0.3 (2):
PLXNA2, VEGFA

Score below 0.1, mostly text-mined (90):
CXCL8, VSIR, EPO, IL6, CXCL10, CCL2, TNF, ANGPT2, ICAM1, VEGFC, ALB, AMD1, VPS51, IL1B, IL10, POLA1, PGF, RPE, VIP, PLA2G7, SAMD12, CIAO3, PLVAP, STARD7, ADCYAP1,
ADM, AMD1P2, APOE, C3, CD14, CHI3L1, CCR5, CSF2, CTSD, ATN1, FLT1, GDF2, GP1BA, HARS1, HIF1A, HK1, HSPA5, IFNA2, IL1RN, IL3, IL5, IL17A, KLKB1, KNG1, LAMC2,
LGALS1, CXCL9, MMP9, MYP2, NAP1L1, NOS3, P2RX7, PCSK2, SERPINF1, PRKCD, PRL, RHO, RS1, CCL4, CCL11, SRSF5, SOD2, TEK, NRP1, APLN, HGS, GAL3ST1, CCL4L2, OPTN, SLC35A1,
WDHD1, SETD2, ANGPTL4, MZB1, DDIT4, CASZ1, MARCHF1, COL18A1, TDRD9, HYLS1, MALRD1, CCL4L1, MIR146A, CCR2, CST12P

UMLS: C0730285
